Organism: Mus musculus
Source: MSigDB 2026.2.Mm, Mammalian Phenotype Ontology

Members (12):
- Erbb3 (erb-b2 receptor tyrosine kinase 3)
- Cited2 (Cbp/p300-interacting transactivator, with Glu/Asp-rich carboxy-terminal domain, 2)
- Klf3 (Kruppel-like transcription factor 3 (basic))
- Cplane1 (ciliogenesis and planar polarity effector 1)
- Idua (iduronidase, alpha-L)
- Epha3 (Eph receptor A3)
- Gata4 (GATA binding protein 4)
- Fbn1 (fibrillin 1)
- Pcnt (pericentrin (kendrin))
- Hey2 (hairy/enhancer-of-split related with YRPW motif 2)
- Arsb (arylsulfatase B)
- Ctsl (cathepsin L)

Set: MP_ATRIOVENTRICULAR_VALVE_REGURGITATION
the backward reflux of blood through the atrioventricular valve, due to insufficiency caused by disease, aging or congenital malformation
Exact source: MP:0006046
